Organism: Homo sapiens
Source: miEAA, NPInter mature

microRNAs (15):
hsa-miR-378c, hsa-miR-422a, hsa-miR-378f, hsa-miR-378i, hsa-miR-378e, hsa-miR-378d, hsa-miR-491-3p, hsa-miR-378h, hsa-miR-1197, hsa-miR-378a-5p, hsa-miR-129-2-3p, hsa-miR-129-5p, hsa-miR-1249-3p, hsa-miR-874-3p, hsa-miR-378b

microRNA set: PCYT2
